Organism: Canis lupus familiaris
Source: Gene Ontology annotations
Aspect: biological process
Evidence codes: IBA biological aspect of ancestor

Genes annotated directly (1):
- SCART1: involved in, IBA

GO term: gamma-delta T cell lineage commitment
The process in which a pro-T cell becomes committed to becoming a gamma-delta T cell.
Identifier: GO:0002365
Synonyms: gamma-delta T lymphocyte lineage commitment; gamma-delta T-cell lineage commitment; gamma-delta T-lymphocyte lineage commitment
Parent terms: is a T cell lineage commitment; part of gamma-delta T cell differentiation
